Organism: Drosophila melanogaster
Source: FlyEnrichr library GO Biological Process GeneRIF Predicted zscore
Set type: genes predicted for the term from their co-expression with genes already linked to it

Genes (81):
GluRIIA, wat, sls, LpR1, foxo, Zasp52, bb8, Aldh, wupA, Fhos, if, Sesn, ACC, Tg, Kank, Tps1, Srpk79D, Klp59C, tmod, Gpo1, Eno, Hsp60C, toc, ATPsynF, up,
Erk7, Nlg1, mxt, speck, Rim2, Mlp84B, tn, Lpin, eas, Acp62F, sog, Mhc, sals, Mpc1, betaTub85D, Act88F, RFeSP, betaTub97EF, b, Pax, Idh, Sod2, Alas, Wdr62, Zasp66,
Plp, sesB, GstS1, Marf, sun, mAcon1, mlt, CG33791, ATP7, fln, Usp47, Est-6, Npl4, Mical, Pink1, Actn, Strn-Mlck, Scsalpha1, Root, D2hgdh, SdhB, Acp26Aa, SERCA, Ebp, nec,
cmb, sws, Gpdh1, CLIP-190, Tm1, Amph

Gene set: muscle thin filament assembly (GO:0071689)
